microRNA set: FMO3
Species: Homo sapiens
Database: miEAA, miRTarBase mature

microRNAs (1):
- hsa-miR-26b-5p
